Hepatic Cirrhosis_Liver_GSE6764
Homo sapiens, Harmonizome dataset GEO Signatures of Differentially Expressed Genes for Diseases

Study: GSE6764
Link: http://www.ncbi.nlm.nih.gov/geo/query/acc.cgi?acc=GSE6764
Set type: disease perturbation
Association: gene-disease associations by differential expression of gene following disease perturbation
Measurement: gene expression by microarray

Increased expression (300):
GML, SPMAP2, KRTDAP, CSNK1G2-AS1, LOC100505817, LOC100506235, GRK7, NCR3, ZNF865, LOC100131508, FLJ30679, OR2H4P, TSSK2, ISL1, CABS1, ZSCAN10, KIAA1210, LOC100128164, FOXB1, PEX5L-AS2, CRYBA4, MC5R, SACK1E, NKX1-1, SPINK7,
DPP6, LOC100505474, PRM3, NDP, KCNG2, TPO, POU4F3, SLC27A6, TMEM121B, CALR3, NLRP6, LINC00560, SEMA7A, IL17B, PXT1, KIAA1661, INSL5, TPH2, OR5K1, FLJ38576, LINC00293, TAS2R16, TMEM225, COL17A1, ZNF837,
KRTAP9-3, SNX20, ZNF771, FN3K, SDR9C7, INSL6, PRM2, FLJ35816, MOS, SHISA2, CECR3, SCT, SLC7A4, LOC100130741, OPN4, LINC00421, TMX4, ASCL3, CELP, PRNT, MYBPC2, GSN, RS1, S100G, ALPP,
GPX5, SNAP91, AP4E1, SLC22A2, NHERF4, DGCR7, FLJ36840, SH3GL1P2, HDHD5-AS1, TRIM36, KCNJ1, WFDC10A, PSG9, SOHLH1, PHKA1-AS1, EPN2-IT1, LOC284240, VN1R2, TNR, HCG9, GPR101, LOC441052, LOC149351, ZNF804B, LOC729683,
AARSD1, KCNK13, SERPINB7, LOC100131655, TEX22, RXFP2, TSSK1B, HOXA6, LOC171391, ELANE, SVOP, ZFP57, TGM7, LOC100507560, H3C1, CYLC2, ROPN1, KCNA1, ATCAY, BTG4, AAK1, IFI27L1, LINC00620, HAPLN2, LINC02961,
FKSG29, CCT8L2, LOC150051, PCDHGB8P, GJB3, GUCA1A, DSCR4, POPDC1-AS1, HHATL, CPO, ELOA3P, DEFB119, LOC286177, LOC100630918, VPREB1, KRTAP9-4, PHOX2B, CA10, NLRP7, LOC139061, GRM1, GABRD, SCRT1, HAND2, STATH,
SCTR, KRT73, BDKRB1, MGC4859, TH, HPCAL4, NLRP10, LAMB4, KRT19P2, FSCN3, LINC01551, SYNM, PPP4R1L, SLC6A5, RHPN1, TAS2R4, KCNIP1, KCTD1, KRT72, LOC100131347, AVP, ANGPTL7, ZNF536, OR5J2, CST5,
IFNE, NPBWR1, LOC729324, RPS2P45, FLJ16779, TACR3, KRTAP17-1, USP29, LINC00654, WNT6, LOC100131864, LOC338694, TRIM17, ARHGAP26-AS1, ADAM5, VWA2, ABCC12, NPSA, SYT14, LYPD5, ZNF221, LOC728084, FBP2, MIR31HG, KCNA4,
POLR2A, DISC1, KCNA2, C16orf82, GLIS3-AS1, XPO1, H4C1, CCDC148-AS1, ADGRF2P, ZNF460, GJC2, CLP1, LOC414300, VN1R3, CAMKMT, ZCCHC13, HCN1, HOXC11, SLC4A8, RAMP2-AS1, RHBDL1, LOC100130502, DEFA4, TMOD4, LOC401312,
FAM110A, IGLL1, LOC100506286, IL25, FCGR1A, LOXHD1, FGF3, DMRT2, BCL2L15, AQP4-AS1, OR5E1P, WNT9A, FZD9, POU4F2, PLD5, OK/SW-CL.36, POU3F4, CFAP54, JPH4, DPYSL5, VPS13A-AS1, KIR2DL1, LINC00615, PLA2G10, LIMD2,
TUBB7P, CCDC70, SYNPR-AS1, MFGE8, MARCHF9, ZFP42, LOC100506379, SGCZ, GBP6, CDKL5, CDH17, LHFPL3-AS2, KCNT1, ADAMTS8, SAFB2, DDR1-DT, ZNF560, H3C12, IL20, OR51I1, LOC100131662, MTMR9LP, EVC2, OMP, BCL6B,
DNAJB8-AS1, ZNF821, RASGRP4, OR3A1, CHL1-AS2, NHSL2, LINC00555, TLR6, KIF5A, CFC1B, MORN3, TBC1D28, IRGM, ALOX12B, TMEM132A, APLF, LOC100131939, CCR4, C22orf42, CYP1B1-AS1, REG3G, ARX, FKBP3, PDLIM7, DIRC3

Decreased expression (300):
CELA1, EMID1, UGT2B7, GGN, XKR4, TRPC7, ARC, LOC100288310, LRRC8C-DT, TMC1, IFNA21, KRTAP10-12, GRID2, HS3ST6, TMEM235, HRH4, OR51M1, DEFB122, RBMXL2, CELF4, NBPF4, CST8, TEKT5, MUC12, LOC100996902,
LOC100506557, LRRC73, PGR, LOC284014, KLK6, SLURP1, CYP46A1, FSTL4, DGCR5, CRYGC, NRAP, ADGRA1, TRBV21-1, PCDHAC2, ZNF787, GARIN3, CATX-1, ZNF471, LOC284865, ZNF718, RPL6P17, GUCY2D, ASB10, KRT77, LOC100129603,
LOC100507351, FAM170A, ROPN1L, TBX20, BMP3, LOC100505658, LOC646626, CHRM4, PPBPP2, FGF5, C8orf48, FBXL22, TMSB15B, FOXD3, ASIC5, IL19, TRIM16L, LINC02873, ANKMY1, PODXL2, MYCNOS, FOXN1, DRP2, SPAG6, CFAP74,
SLC6A15, TMEM35A, PAX7, PROX2, PRND, GABRA4, LOC100996624, MAGEB1, ZP4, TSPYL3, MACROD2-AS1, OR2W3, TUBA8, HBQ1, IFNA7, FER1L6-AS1, KLF1, OR1D4, CATSPERG, GALNT14, RAD51D, ZMYND10, LOC153910, CALHM3, LOC219688,
SMR3B, CPNE6, EFCAB3, CPT1C, GNAO1, OR2M4, DSCAM-AS1, DIPK1C, BOLL, OR2L1P, TAS2R9, GRIN3B, LOC100288181, TMPRSS5, DNASE1, NRG3, OXGR1, RNASE11, DDN, NANOS2, FGF4, ZNRF2P1, SPATA12, IFNW1, C10orf67,
CHAT, HHLA1, ERICH1, PLAAT5, SLC39A2, GPR68, BMP7, DRD3, CASKIN1, FGF14-IT1, NKX6-2, TTLL2, SEZ6L, DKFZP434E1119, SOX30, IGFL2, ARHGAP10, LINC01618, ZNF333, PLP1, AICDA, LINC00459, XG, WDFY3-AS2, BCAR4,
KRTAP4-6, GPRC5D, CLDN8, LPO, MRPL20, CFAP410, CCDC157, OR6W1P, RBPJL, VWA5B2, ARMC3, KCNG4, FAM217A, ERBB4, LOC100507283, ARHGAP8, GATA1, TTYH1, MEIS3, KIRREL3-AS2, DIO3OS, CCNB3, TTLL9, QPCTL, LOC100506207,
COG6, VPS53, ANKAR, C2CD2L, ZNF341, CATR1, SI, CXorf58, LRRIQ1, VWDE, LINC02912, FAM182A, BTNL2, ZNF425, CD22, SPMIP6, PCP2, KCTD4, DMRTB1, GNG3, INVS, ELK1, MAB21L1, JPH2, MGC15885,
PLXNA4, FBXO10, CRABP1, KIAA1652, RHAG, LOC441178, NPHP3-AS1, NXPE4, CSNK1A1P1, FAXC, TCERG1L, RETN, LOC283737, DGKI, TNNT1, GALNTL5, EDN3, CLEC18A, HCRTR2, NKAIN3, SPOCK3, CSPG4P1Y, LOC731424, FEV, ATOH7,
TPT1, ART3, ZNF543, FLJ31104, GPR135, IL40, SCAMPER, TEX26, SEC61A2, CR1L, CACNA1B, HTR1A, ATOH1, PPIL6, MIR4296, FERD3L, RHD, GABRQ, LINC01148, ZNF354C, LOC100653005, LOC100287704, DNAI2, DKFZP547L112, IQUB,
CAMP, PRDM10-DT, LOC400620, LOC285300, OR7C2, SPATA22, LUZP4, WDR49, FXYD4, TREML4, PF4, SFRP1, PLPP7, CRYGN, LOC100130654, BMPER, TP53I13, POPDC1, TRAF3IP2-AS1, PITPNM3, MUC7, IL22, LRRC18, LETM2, LOC100268168,
KCNIP4, MIOX, SNCA, HSPC081, CST9L, ACP3, LOC100288860, GKN1, EMX2, LRIT1, LOC100131860, HEATR4, CST11, SSTR3, CABP5, PABPC5, SPIN2A, LEF1-AS1, BTBD17, LINC02875, TRPC2, LOC79999, PRTN3, LDHAL6A, NUDT9P1
